# negative regulation of CD4-positive, alpha-beta T cell proliferation (GO:2000562)

Organism: Homo sapiens
Source: miEAA, GO Annotations indirect mature

microRNAs (90):
- hsa-miR-103a-2-5p
- hsa-miR-103a-3p
- hsa-miR-106b-3p
- hsa-miR-122b-3p
- hsa-miR-124-3p
- hsa-miR-1273c
- hsa-miR-1275
- hsa-miR-1299
- hsa-miR-138-5p
- hsa-miR-142-3p
- hsa-miR-149-5p
- hsa-miR-152-3p
- hsa-miR-152-5p
- hsa-miR-155-5p
- hsa-miR-15a-5p
- hsa-miR-15b-5p
- hsa-miR-16-1-3p
- hsa-miR-16-5p
- hsa-miR-194-5p
- hsa-miR-195-5p
- hsa-miR-200b-3p
- hsa-miR-21-3p
- hsa-miR-214-3p
- hsa-miR-22-3p
- hsa-miR-24-3p
- hsa-miR-29c-3p
- hsa-miR-3127-3p
- hsa-miR-3202
- hsa-miR-324-5p
- hsa-miR-326
- hsa-miR-335-5p
- hsa-miR-338-5p
- hsa-miR-34a-3p
- hsa-miR-34b-5p
- hsa-miR-363-5p
- hsa-miR-380-5p
- hsa-miR-3977
- hsa-miR-3978
- hsa-miR-424-5p
- hsa-miR-4284
- hsa-miR-4291
- hsa-miR-4447
- hsa-miR-4472
- hsa-miR-4496
- hsa-miR-4503
- hsa-miR-4525
- hsa-miR-4533
- hsa-miR-4651
- hsa-miR-4665-5p
- hsa-miR-4782-5p
- hsa-miR-4790-3p
- hsa-miR-497-5p
- hsa-miR-5010-5p
- hsa-miR-513a-5p
- hsa-miR-516b-5p
- hsa-miR-545-3p
- hsa-miR-570-3p
- hsa-miR-5706
- hsa-miR-577
- hsa-miR-593-3p
- hsa-miR-601
- hsa-miR-608
- hsa-miR-6081
- hsa-miR-6128
- hsa-miR-625-5p
- hsa-miR-651-3p
- hsa-miR-665
- hsa-miR-6751-5p
- hsa-miR-6752-5p
- hsa-miR-6756-3p
- hsa-miR-6756-5p
- hsa-miR-6766-5p
- hsa-miR-6778-3p
- hsa-miR-6792-5p
- hsa-miR-6803-5p
- hsa-miR-6825-5p
- hsa-miR-6835-5p
- hsa-miR-6838-5p
- hsa-miR-6842-5p
- hsa-miR-708-5p
- hsa-miR-7106-5p
- hsa-miR-7110-5p
- hsa-miR-759
- hsa-miR-765
- hsa-miR-875-3p
- hsa-miR-885-3p
- hsa-miR-892b
- hsa-miR-922
- hsa-miR-92a-2-5p
- hsa-miR-940
